PMC5347768-oncotarget-07-83270-s002.docx-0-ETV4 ETV4
Homo sapiens, Enrichr library Rummagene transcription factors

Study: PMC5347768
Set type: gene sets mined from supplementary tables of open-access papers
Resource: https://rummagene.com/

Genes (39):
GUCY1A2 FBXW7 FOXP4 EXT2 FGFR1 GNAS FAS FH FLCN GATA2 EXT1 G6PD FGFR4 FANCF FOXP1 GATA3 FANCA FLT3 GDNF FGFR2 FLI1 GRM8 GNAQ GNA11 FN1
HCAR1 FGFR3 FZR1 FANCC ADGRA2 FANCG FLT4 EZH2 FOXO1 GATA1 FANCD2 FOXL2 FLT1 FOXO3
